Gene set: axonemal microtubule (GO:0005879)
Species: Caenorhabditis elegans
Database: WormEnrichr library Coexpression Predicted GO Cellular Component 2018
Set type: genes predicted for the term from their co-expression with genes already linked to it

Genes (200):
abts-3, acr-12, acr-14, acr-19, acr-2, amt-2, amt-3, apa-2, aptf-1, ast-1, avr-14, B0198.3, bam-2, ben-1, C09G1.4, cal-4, camt-1, casy-1, cccp-1, cdk-14, cdkl-1, ceh-14, ceh-17, ceh-18, ceh-24,
ceh-31, ceh-6, cfi-1, cgef-1, cha-1, che-12, che-2, che-3, cho-1, ckk-1, clh-2, cmk-1, cpx-1, ctbp-1, cwp-5, daf-19, daf-5, dgk-1, dop-1, dop-2, dop-3, dop-5, dop-6, dyc-1, dyf-18,
dyf-6, dyn-1, egl-2, egl-21, egl-23, egl-30, egl-36, egl-47, exc-5, exc-7, F26E4.3, feh-1, fmi-1, gar-1, gar-2, gar-3, gcy-36, gcy-8, glc-3, glr-1, gnrr-4, gpa-2, gpa-3, gpa-7, hda-4,
hif-1, hot-5, ida-1, inpp-1, jac-1, jnk-1, jun-1, K09E9.4, kin-2, kin-29, kin-36, klc-2, klp-13, klp-4, klu-1, lad-2, ldb-1, lev-10, lfi-1, lgc-30, lgc-38, lgc-39, lgc-4, lgc-41, lgc-46,
lgc-50, lgc-55, lgc-56, lgc-57, lgc-58, lim-4, lim-9, lin-14, lin-18, lite-1, lron-14, magi-1, mapk-15, mca-3, mec-4, mec-7, mgl-2, mgl-3, mps-1, mpz-1, mrp-1, ncx-4, ncx-5, nhr-3, nlg-1,
npr-1, npr-16, npr-18, npr-27, npr-3, osm-5, pag-3, pcdr-1, pef-1, plx-2, ptl-1, ptp-1, qui-1, rab-3, rig-3, rnp-9, rpm-1, sad-1, saeg-1, scd-2, seb-3, sem-4, ser-2, ser-7, shw-1,
slo-2, sma-9, sng-1, sol-1, ssu-1, sta-1, sulp-1, svh-5, syd-9, syg-1, tax-6, tba-5, tbc-16, tbc-8, tmc-1, trk-1, trp-1, trp-2, tsp-7, twk-17, twk-29, twk-35, twk-39, twk-43, tyra-2,
tyra-3, ubc-17, ubc-21, unc-1, unc-10, unc-103, unc-104, unc-115, unc-16, unc-17, unc-18, unc-25, unc-3, unc-30, unc-31, unc-58, unc-64, unc-68, unc-73, unc-77, unc-79, unc-80, unc-86, zag-1, zfh-2
